Myositis Ossificans
Homo sapiens, DisGeNET, all sources

UMLS: C0027122
Class: Disease or Syndrome

Score 0.3 or more (1):
- ACVR1 (activin A receptor type 1)

Score below 0.1, mostly text-mined (11):
- USP6 (ubiquitin specific peptidase 6)
- BGLAP (bone gamma-carboxyglutamate protein)
- COL1A1 (collagen type I alpha 1 chain)
- DPEP1 (dipeptidase 1)
- PTPN6 (protein tyrosine phosphatase non-receptor type 6)
- SDC2 (syndecan 2)
- TP53 (tumor protein p53)
- NR0B2 (nuclear receptor subfamily 0 group B member 2)
- TNFRSF11A (TNF receptor superfamily member 11a)
- NOG (noggin)
- ADAMTS7 (ADAM metallopeptidase with thrombospondin type 1 motif 7)
